HES4 (hes family bHLH transcription factor 4)
Homo sapiens, ChEA3 tissue library, colon

Content: genes co-expressed with the factor in samples of this tissue

Co-expressed genes (300):
BOP1, CTU2, PRR22, POLRMT, ISYNA1, DNAAF3, LMTK3, RHBDL1, KCNH3, XAB2, KLHL17, EXOSC4, PTH2, CPLX1, MRPL38, ASIC3, SLC39A3, RHPN1, ADGRB1, KREMEN2, CCDC85B, MFSD12, GCAT, CGB7, NOC2L,
NKX2-8, DHX30, ICAM5, SLC22A31, C2CD4C, UBE2S, TNFRSF18, CDT1, GPS1, HGS, RECQL4, DVL1, NSUN5, RTN4RL2, C19orf81, RNF208, AMH, UCN, HAGHL, SARS2, TMEM52, LHB, ACD, BAIAP2, ARHGEF19,
ATAD3A, MAD2L2, CPNE7, SPDYC, RRP9, HMG20B, METRN, SLX9, NAT14, CBARP, BRAT1, IRX4, SHISA8, FAM171A2, GTF2H4, CDH24, THOP1, NOC4L, PTDSS2, TNNI3, MSLNL, LRP3, POMGNT2, DMKN, CLPP,
INTS1, CCDC124, ADGRL1, CTB-50L17.10, TEDC1, ATP5F1D, VARS1, PKMYT1, FBXL16, CD164L2, CATSPERQ, OTX1, GPAT2, P2RY11, WRAP73, GTPBP3, MROH6, NPW, RAC3, ZNF579, NCAPH2, TEDC2, SNAPC4, GABRD, EMC8,
PUF60, DPP7, LARGE2, EIF4A3, SSBP4, CDC34, ERCC2, CILP2, SLC52A2, RP1-85D24.1, PAK6, FOXC1, DBNDD1, TP73, HAS3, PERM1, ACTR5, LRFN4, TRIM28, NPM3, RUVBL2, CDC37, NELFA, TBCD, PDF,
SAC3D1, PKN3, CCDC137, CST6, SCX, PLEKHN1, RFNG, RTBDN, SRRM3, KHDC1L, MRPS26, CSAG3, RANGAP1, MALSU1, FAAP100, ANAPC2, SLC4A11, BAIAP3, FSCN1, TMEM132A, ZNF205, NUBP2, GADD45GIP1, TMEM59L, MEX3D,
ZDHHC8, TBL3, FGFRL1, PRR7, KHSRPP1, KLF16, ATAD3B, KLC2, TSEN54, MAFF, KRTAP2-2, LRRC14, GRIN2D, NXPH4, MAPK12, VWA5B2, ATXN7L2, TCF25, ZIC2, HSF1, CTU1, CRLF1, CHTF18, POLD1, NR2C2AP,
ZNHIT2, SPOUT1, FDXR, H2AX, FOXD4, SYMPK, UBE2O, RPRML, PTOV1, ELOF1, FAM131C, ANKRD19P, SIVA1, AP2S1, PIDD1, KCNQ2, TMEM201, TMEM161A, ZMYND19, MEN1, TNNT1, SPINDOC, BYSL, TXNL4A, INPP5E,
POLR3H, ANKRD13B, HRAS, ARHGAP39, CCNF, NDUFAF8, YJEFN3, SLC25A22, PELP1, TRMT112, CEP131, NMU, SLC4A2, ADM5, ACOT7, ADISSP, PWP2, SCYL1, CDC20, FOXK2, CTXN1, NACC1, SLC4A3, EPOR, TMEM160,
TNFRSF12A, C1orf35, IER5L, PAXX, SNRPB, TMEM147, NAT9, LRWD1, GTSF1, RPS6KA4, SCRIB, GAL, DHX37, CDR2L, FARSA, STK32C, PFKP, ESS2, GSTT2, BBLN, PITX3, PPM1J, KLC3, RRP1, CSAG2,
LRRC45, SREBF1, PRRT4, RING1, TIMM44, MTA1, SLC16A8, OGFOD3, NT5C3B, BCL2L12, ZNF598, PPP1R14B, GAMT, NPM2, UNC45A, MVB12A, GNL1, CBX2, PMPCA, B4GALT2, ECI1, EHMT2, PGP, FZR1, HS3ST1,
GPX4, ARID3C, NME3, FAAHP1, ELOVL3, PAX2, EEF1A2, TCF3, PRMT1, ADGRB2, JAG2, PLEKHH3, WDR46, ZNF48, ARVCF, TMEM151A, FBXO44, TONSL, LZTS2, MBD3, C1orf159, OGFR, XXBAC-BCX105D18.9, INAFM1, DNLZ
